# Heart-smooth Muscle Cell

Organism: Homo sapiens
Source: Enrichr library Tabula Sapiens
Set type: marker genes of a cell type
Resource: https://tabula-sapiens-portal.ds.czbiohub.org/

Genes (100):
- ACTA2 (actin alpha 2, smooth muscle)
- ACTG1 (actin gamma 1)
- ADIRF (adipogenesis regulatory factor)
- B2M (beta-2-microglobulin)
- C11orf96 (chromosome 11 open reading frame 96)
- CALD1 (caldesmon 1)
- CALM2 (calmodulin 2)
- CD36 (CD36 molecule (CD36 blood group))
- CD63 (CD63 molecule)
- CD9 (CD9 molecule)
- CEBPD (CCAAT enhancer binding protein delta)
- COXFA4L2 (cytochrome c oxidase hypoxia associated subunit FA4L2)
- CST3 (cystatin C)
- DSTN (destrin, actin depolymerizing factor)
- EEF1A1 (eukaryotic translation elongation factor 1 alpha 1)
- EIF1 (eukaryotic translation initiation factor 1)
- FABP4 (fatty acid binding protein 4)
- FAU (FAU ubiquitin like and ribosomal protein S30 fusion)
- FLNA (filamin A)
- FTH1 (ferritin heavy chain 1)
- FTL (ferritin light chain)
- GAPDH (glyceraldehyde-3-phosphate dehydrogenase)
- GSN (gelsolin)
- H3-3B (H3.3 histone B)
- HSPB1 (heat shock protein family B (small) member 1)
- ID3 (inhibitor of DNA binding 3)
- IFITM3 (interferon induced transmembrane protein 3)
- IGFBP5 (insulin like growth factor binding protein 5)
- IGFBP7 (insulin like growth factor binding protein 7)
- ITGB1 (integrin subunit beta 1)
- ITM2B (integral membrane protein 2B)
- LGALS1 (galectin 1)
- MAP1B (microtubule associated protein 1B)
- MFGE8 (milk fat globule EGF and factor V/VIII domain containing)
- MGP (matrix Gla protein)
- MT-ATP6 (mitochondrially encoded ATP synthase 6)
- MT-CO1 (mitochondrially encoded cytochrome c oxidase I)
- MT-CO2 (mitochondrially encoded cytochrome c oxidase II)
- MT-CO3 (mitochondrially encoded cytochrome c oxidase III)
- MT-CYB (mitochondrially encoded cytochrome b)
- MT-ND1 (mitochondrially encoded NADH dehydrogenase 1)
- MT-ND2 (mitochondrially encoded NADH dehydrogenase 2)
- MT-ND3 (mitochondrially encoded NADH dehydrogenase 3)
- MT-ND4 (mitochondrially encoded NADH dehydrogenase 4)
- MT-ND4L (mitochondrially encoded NADH 4L dehydrogenase)
- MT-ND5 (mitochondrially encoded NADH dehydrogenase 5)
- MT1E (metallothionein 1E)
- MT2A (metallothionein 2A)
- MYH11 (myosin heavy chain 11)
- MYL6 (myosin light chain 6)
- MYL9 (myosin light chain 9)
- PDK4 (pyruvate dehydrogenase kinase 4)
- PPP1R14A (protein phosphatase 1 regulatory inhibitor subunit 14A)
- PTMA (prothymosin alpha)
- RGS5 (regulator of G protein signaling 5)
- RHOB (ras homolog family member B)
- RPL11 (ribosomal protein L11)
- RPL18 (ribosomal protein L18)
- RPL18A (ribosomal protein L18a)
- RPL19 (ribosomal protein L19)
- RPL28 (ribosomal protein L28)
- RPL29 (ribosomal protein L29)
- RPL3 (ribosomal protein L3)
- RPL30 (ribosomal protein L30)
- RPL32 (ribosomal protein L32)
- RPL34 (ribosomal protein L34)
- RPL35 (ribosomal protein L35)
- RPL35A (ribosomal protein L35a)
- RPL36 (ribosomal protein L36)
- RPL37 (ribosomal protein L37)
- RPL37A (ribosomal protein L37a)
- RPL39 (ribosomal protein L39)
- RPL41 (ribosomal protein L41)
- RPL7A (ribosomal protein L7a)
- RPL8 (ribosomal protein L8)
- RPLP1 (ribosomal protein lateral stalk subunit P1)
- RPS14 (ribosomal protein S14)
- RPS15 (ribosomal protein S15)
- RPS18 (ribosomal protein S18)
- RPS19 (ribosomal protein S19)
- RPS23 (ribosomal protein S23)
- RPS24 (ribosomal protein S24)
- RPS27 (ribosomal protein S27)
- RPS27A (ribosomal protein S27a)
- RPS28 (ribosomal protein S28)
- RPS29 (ribosomal protein S29)
- RPS3A (ribosomal protein S3A)
- RPS7 (ribosomal protein S7)
- RPS8 (ribosomal protein S8)
- SERF2 (small EDRK-rich factor 2)
- SPARC (secreted protein acidic and cysteine rich)
- SPARCL1 (SPARC like 1)
- TAGLN (transgelin)
- TIMP3 (TIMP metallopeptidase inhibitor 3)
- TMSB4X (thymosin beta 4 X-linked)
- TPM1 (tropomyosin 1)
- TPM2 (tropomyosin 2)
- TPT1 (tumor protein, translationally-controlled 1)
- TXNIP (thioredoxin interacting protein)
- VIM (vimentin)
